Organism: Candida albicans SC5314
Source: Gene Ontology annotations
Aspect: cellular component
Evidence codes: IBA biological aspect of ancestor; ISO sequence orthology

Genes annotated directly (3):
- C4_06180C_A: part of, ISO PMID:17956975
- CR_00500C_A: part of, ISO PMID:17956975
- SNR6 (ncRNA): part of, ISO PMID:17956975

Genes annotated directly: part of, IBA (17):
CAALFM_C502810WA, SMD2, SNP3, CAALFM_C500920WA, LSM5, SMX4, SMB1, SNU13, CAALFM_C112670CA, CAALFM_C202300WA, LSM6, SNU66, PRP4, PRP18, SME1, PRP3, SNU114

GO term: U4/U6 x U5 tri-snRNP complex
A ribonucleoprotein complex that is formed by the association of the U4/U6 and U5 snRNPs.
Identifier: GO:0046540
Synonyms: U4/U6.U5 snRNP complex
Parent terms: is a spliceosomal tri-snRNP complex
